microRNA set: DNA biosynthetic process
Species: Mus musculus
Database: miEAA, miRPathDB GO Biological process mature

microRNAs (3):
- mmu-miR-1a-3p
- mmu-miR-206-3p
- mmu-miR-222-3p
